eukaryotic initiation factor 4G binding
Rattus norvegicus, Gene Ontology annotations

Binding to eukaryotic initiation factor 4G, a polypeptide factor involved in the initiation of ribosome-mediated translation.

Identifier: GO:0031370
Synonyms: eIF4G binding
Parent terms: is a translation initiation factor binding
Aspect: molecular function
Evidence codes: IPI physical interaction; ISO sequence orthology

Genes annotated directly (1):
- Eif4e (eukaryotic translation initiation factor 4E): enables, IPI with Eif4g1 PMID:18952566; ISO
